GO0072089 stem cell proliferation
Homo sapiens, miEAA, miRWalk GO mature

microRNAs (12):
hsa-miR-9-5p, hsa-miR-103a-3p, hsa-miR-335-5p, hsa-miR-296-5p, hsa-miR-155-5p, hsa-miR-24-3p, hsa-miR-451a, hsa-miR-125a-5p, hsa-miR-339-5p, hsa-miR-106b-5p, hsa-miR-16-5p, hsa-miR-125b-5p
